# Alzheimer disease 3

Organism: Homo sapiens
Source: GenCC gene-disease validity submissions

Genes (1):
- PSEN1 (presenilin 1): strong (autosomal dominant, Ambry Genetics); strong (autosomal dominant, Genomics England PanelApp); strong (autosomal dominant, Labcorp Genetics (formerly Invitae)) PMID:20929727 PMID:25471389

Identifier: MONDO:0011913
